Organism: Homo sapiens
Source: Enrichr library BioPlex 2017
Set type: proteins that physically interact with the named protein or belong to its complex
Resource: http://bioplex.hms.harvard.edu/

Genes (10):
RBM25, PDS5B, PDS5A, MLST8, PRPF40A, NCAM1, COLEC12, SPAG9, EIF5, C19orf25

Gene list: SLC30A4
